GO term: maternal process involved in female pregnancy
Species: Mus musculus
Database: Gene Ontology annotations
Description: A reproductive process occurring in the mother that allows an embryo or fetus to develop within it.
Identifier: GO:0060135
Parent terms: is a multicellular organismal reproductive process; part of female pregnancy
Child terms with annotated genes: maternal placenta development (44); mammary gland branching involved in pregnancy (7)
Aspect: biological process
Evidence codes: IDA direct assay; IEA electronic annotation; IMP mutant phenotype; ISO sequence orthology

Genes annotated directly (11):
- Cbs (cystathionine beta-synthase): acts upstream of or within, IMP PMID:16984962
- Men1 (multiple endocrine neoplasia 1): acts upstream of or within, IDA PMID:17975067
- Hmx3 (H6 homeobox 3): acts upstream of or within, IMP PMID:9435283
- Ptger2 (prostaglandin E receptor 2 (subtype EP2)): involved in, ISO; IEA
- Kpna6 (karyopherin subunit alpha 6): acts upstream of or within, IMP PMID:21479251
- Lif (leukemia inhibitory factor): acts upstream of or within, IMP PMID:1522892
- Il11ra1 (interleukin 11 receptor subunit alpha 1): acts upstream of or within, IMP PMID:9500603; IMP PMID:9679067
- Mtor (mechanistic target of rapamycin kinase): involved in, ISO
- Ube2a (ubiquitin-conjugating enzyme E2A): acts upstream of or within, IMP PMID:15169909
- Havcr2 (hepatitis A virus cellular receptor 2): involved in, IDA (occurs in decidual natural killer cell, human) PMID:25578313; IEA; ISO
- Prl8a2 (prolactin family 8, subfamily a, member 2): acts upstream of or within, IMP PMID:17166917

Genes annotated directly: involved in, IEA (9):
Ace2, Adcy7, Agrp, Angpt2, Ccl2, Ihh, Npff, Ptgfr, Rgs2

Further genes annotated to more specific terms (48):
Rxrb, Vdr, Ghrl, Prnp, Stox2, Mapk1, Tppp3, Ptgs2, Ptgis, Ctsb, Ptn, Wnt4, Esr1, Med1, Tcf23, Dedd, Ldoc1, Dcaf13, Nodal, Rxra, Dazap1, Ash1l, Bmpr2, Prdm1, Ppard,
Parp1, Junb, Csmd1, Kiss1, Ar, Pla2g4a, Ndp, Akt1, Prdx3, Stc1, Ndrg3, Nr2f2, Pgr, Mapk3, Tmed2, Cdh1, Epor, Stc2, Parp2, Ghsr, Cited2, Ctsl, Bsg
